Kinase: COQ8A (coenzyme Q8A)
Species: Homo sapiens
Database: KEA3, STRING library
Content: functional partners from STRING

Associated proteins (464):
NPHS2 FMO6P SLC25A13 FMO3 SH3GLB1 WWOX SLC52A3 TMCO2 DARS2 COXFA4 SACS COQ9 ALB PHB2 GSK3B MDH1 PPTC7 U2SURP CLPB COQ7 MRPL17 MPV17 CAD SIL1 LONP1
AAAS RAD50 CPS1 ATP13A1 PTP4A1 RRM2B TRAIP PES1 AARS1 ACSF2 MTIF3 SUOX PHYH PPCDC DCLK2 PINK1 FBXL4 COX6B1 GMPS SDR39U1 PPP2R2A TM9SF3 TPI1 POLG2 ACSS1
NNT PDYN DECR1 ACO2 VRK3 TRIM24 FECH HMBS C19orf12 ADCK1 DNAAF9 MRPL44 FDX1 SCO1 XPNPEP3 TTC7B NUP98 MRPS16 STOML2 SRPK1 TTPA PRKAR1A WDR36 ATXN1 ETFDH
SQOR PNPLA6 PDCD11 PDK1 RANBP6 TAOK3 NEXN IDH3A SPTLC2 PMPCB PSMA6 PDK3 PPP2R2B ISCU ABCD3 DLST CPOX ALKBH8 ATXN7 PAN3 NEIL3 SLC40A1 PRSS50 MTPAP ATP5PO
PRKAR1B ABCD1 CCDC34 A1BG-AS1 TFAM AIFM3 FGF14 APRT PMPCA IRAK2 SEC23IP UPK2 ITFG1 EEF2 FMO4 PDK2 NDUFAF5 TRIM33 YARS2 PNPO SRSF3 COX10 MSTN ADCK2 AARS2
PLD6 TRIB1 MTRFR ABCB7 TBP RNF125 PNPLA7 PPP2R2D CRY1 HDDC3 TOP1MT ACADVL NOCT CHCHD2 UROD COQ10A TAFAZZIN SURF1 HSPA9 SCN2A COQ4 MRPL12 PRKAR2A BCS1L TAF7
DGAT2 SPTLC3 ADCK5 HBZ RACK1 FREM2 PDSS1 CDK16 DGKE STK26 SRD5A3 ACACB CYCS RRP12 BAG2 STK40 COP1 CACNB4 NPTX2 DYRK1B ERLIN1 PRKG1 DTD1 SUCLG1 TRMU
VARS2 GPI MRPL47 TP53RK C15orf40 COQ2 IDI1 BRSK1 DNM1L MRI1 TIMM23 SLC25A27 PRKCA NDUFS7 CHCHD4 IDI2 ADPGK ABHD16A SDHAF1 RIOK2 SQLE TIMM44 SHMT2 ETHE1 CPT2
IARS1 NDUFV2 ETNPPL SYNE1 VSTM4 DDHD2 KMO GGPS1 DOK2 LIMK2 TWNK TMEM108 ATP2B3 NPAS2 NXF5 FBXO21 ZNF592 TTBK2 COX6A1 COQ10B PDK4 BMAL1 WDR31 VARS1 ACADS
ALDH4A1 SERAC1 HSD17B4 NDUFA5 DLAT TOB1 MTERF4 AFG3L2 TPD52L2 BCKDK CSNK1D DTD2 ACAD9 VRK1 DDHD1 COA6 SLC25A14 PBX3 NDUFA9 MRS2 MFN2 MRPL38 MTHFD2 IRAK1 MRE11
POLDIP2 SYT14 PCMT1 PRKCB COQ5 DDX55 ATL1 PKIA TYMP APTX OPA3 NOP58 ABHD5 DHODH FGGY OGDH ABCF1 SLC52A1 SYNC LIPT2 EPRS1 LAD1 ACYP2 ATXN3L PCSK4
MT-CYB SPAST FXN ATCAY PANK1 PPCS NR1D1 ATXN10 CLUH ANO10 CFAP20 GMPPB LOXL4 SDHA THOP1 WDR3 TGM6 ROR2 HSPD1 FMO5 HADHA PRKAR2B ATP5F1A UBIAD1 SLC25A3
NLN USP2 SUCLA2 PPP1R3C CNBD2 HEATR6 BEAN1 MRPS15 REEP1 TFB1M PRKG2 ACACA AK2 LCMT1 ATXN3 MCCC1 FDXR PDSS2 GRK3 COX18 PISD NRG4 CS NOP56 MIPEP
CA8 CYB5R4 MRPL19 TRIB2 DGUOK SEC61A1 ITPR1 TTC7A HSDL2 MCCC2 ASH2L MRM1 UMPS GAPDHS TUFM COQ3 LRPPRC GSTK1 AHSA1 GOLPH3 NAXE PGAP2 BRSK2 UROC1 RBM34
MYOZ2 DESI2 ABHD1 NT5C PUS1 FOXRED2 GCLC FLVCR1 BAZ1B GIGYF2 COQ8B AATF MT-ATP6 PASK GRM1 ABCF2 HYOU1 LDAF1 MRPS22 POLG CMBL HPD INF2 PPDPFL ATP5F1B
NDUFAF8 ACYP1 CCDC12 FDPS RIBC2 SCO2 NDUFS3 ALAD CTU1 IPO4 TIMM23B NDUFV1 PPM1K PRDX6 MVD IMMT MYO1G UQCRFS1 SLC25A5 NDUFB8 PARL RMND1 KCND3 CYC1 EMC1
MYO18A ATPAF2 NHLRC1 PLCE1 SLC25A12 ABCD4 PRKCG ABCF3 TACO1 SRPK2 VDAC1 LONP2 SETX MRPL58 COXFA4L3 GDAP1 FDX2 POLR1B MRPL4 SIRT2 ABCD2 SPG7 BLID VRK2 NDUFA13
ATXN2 FMO2 PARS2 HIGD1C NRIP2 TDP1 TRIB3 IPO5 MRPS5 UXS1 NIF3L1 COX15 MTFMT SPTBN2 TOMM20 CACNA1A RARS2 MTRF1 SPRY3 KCNC3 MDN1 GFM1 KLHL27 NDUFA1 SLC25A32
ARHGDIA ACAA2 FMO1 MTRF1L AMD1 RIOK1 CLASP2 ECH1 COQ6 LRRK2 DUT TMEM126B SERP2 TP53
